microRNA set: hsa04930 Type II diabetes mellitus
Species: Homo sapiens
Database: miEAA, miRWalk Pathways mature

microRNAs (108):
- hsa-let-7a-5p
- hsa-let-7b-5p
- hsa-let-7e-5p
- hsa-let-7i-5p
- hsa-miR-1-3p
- hsa-miR-100-5p
- hsa-miR-106b-5p
- hsa-miR-10a-5p
- hsa-miR-10b-5p
- hsa-miR-122-5p
- hsa-miR-125a-5p
- hsa-miR-125b-5p
- hsa-miR-126-3p
- hsa-miR-1260b
- hsa-miR-1296-5p
- hsa-miR-1301-3p
- hsa-miR-130b-3p
- hsa-miR-133a-3p
- hsa-miR-133b
- hsa-miR-140-3p
- hsa-miR-141-3p
- hsa-miR-143-3p
- hsa-miR-144-3p
- hsa-miR-145-5p
- hsa-miR-148a-3p
- hsa-miR-148b-3p
- hsa-miR-151a-3p
- hsa-miR-152-3p
- hsa-miR-155-5p
- hsa-miR-15b-5p
- hsa-miR-16-5p
- hsa-miR-17-5p
- hsa-miR-181b-5p
- hsa-miR-18a-3p
- hsa-miR-18a-5p
- hsa-miR-191-5p
- hsa-miR-192-5p
- hsa-miR-193b-3p
- hsa-miR-194-5p
- hsa-miR-196a-5p
- hsa-miR-199a-3p
- hsa-miR-199a-5p
- hsa-miR-19a-3p
- hsa-miR-19b-3p
- hsa-miR-200c-3p
- hsa-miR-203a-3p
- hsa-miR-205-5p
- hsa-miR-20a-5p
- hsa-miR-21-5p
- hsa-miR-214-3p
- hsa-miR-215-5p
- hsa-miR-217-5p
- hsa-miR-218-5p
- hsa-miR-221-3p
- hsa-miR-222-3p
- hsa-miR-223-3p
- hsa-miR-23a-3p
- hsa-miR-23b-3p
- hsa-miR-26b-5p
- hsa-miR-27b-3p
- hsa-miR-28-5p
- hsa-miR-296-3p
- hsa-miR-29a-3p
- hsa-miR-29b-3p
- hsa-miR-29c-3p
- hsa-miR-30a-5p
- hsa-miR-30b-5p
- hsa-miR-30c-5p
- hsa-miR-31-5p
- hsa-miR-3187-3p
- hsa-miR-320a-3p
- hsa-miR-320b
- hsa-miR-324-3p
- hsa-miR-326
- hsa-miR-328-3p
- hsa-miR-330-3p
- hsa-miR-330-5p
- hsa-miR-331-3p
- hsa-miR-335-5p
- hsa-miR-33a-5p
- hsa-miR-342-3p
- hsa-miR-346
- hsa-miR-34a-5p
- hsa-miR-374b-5p
- hsa-miR-375-3p
- hsa-miR-376a-3p
- hsa-miR-421
- hsa-miR-423-3p
- hsa-miR-423-5p
- hsa-miR-483-5p
- hsa-miR-484
- hsa-miR-615-3p
- hsa-miR-652-3p
- hsa-miR-7-5p
- hsa-miR-744-5p
- hsa-miR-766-3p
- hsa-miR-769-5p
- hsa-miR-877-3p
- hsa-miR-877-5p
- hsa-miR-92a-1-5p
- hsa-miR-92a-3p
- hsa-miR-92b-3p
- hsa-miR-93-5p
- hsa-miR-935
- hsa-miR-96-5p
- hsa-miR-98-5p
- hsa-miR-99a-5p
- hsa-miR-99b-5p
